# epithelial structure maintenance

Organism: Danio rerio
Source: Gene Ontology annotations
Aspect: biological process
Evidence codes: IBA biological aspect of ancestor; IGI genetic interaction; IMP mutant phenotype; ISS sequence or structural similarity

A tissue homeostatic process required for the maintenance of epithelial structure.

Genes annotated directly (7):
- cracd (capping protein inhibiting regulator of actin dynamics): involved in, ISS
- dlg1a (discs large MAGUK scaffold protein 1a): involved in, ISS
- fras1 (Fraser extracellular matrix complex subunit 1): acts upstream of or within, IGI with ZFIN:ZDB-GENO-100420-10, ZFIN:ZDB-MRPHLNO-150914-1 PMID:24232570; IMP PMID:24232570 | involved in, IBA
- grhl3 (grainyhead like transcription factor 3): acts upstream of or within, IMP PMID:34570762
- prrc1 (proline-rich coiled-coil 1): acts upstream of or within, IMP PMID:18342848 | involved in, IBA
- sulf2a (sulfatase 2a): acts upstream of or within positive effect, IGI with sulf2b, sulf1 PMID:31428635; IMP PMID:31428635
- vwa2 (von Willebrand factor A domain containing 2): acts upstream of or within, IGI with ZFIN:ZDB-GENO-100420-10, ZFIN:ZDB-MRPHLNO-150914-1 PMID:24232570

Further genes annotated to more specific terms (6):
dot1l, galnt3, uhrf1, chd8, tp53, mllt10

Identifier: GO:0010669
Parent terms: is a tissue homeostasis
Child terms with annotated genes: maintenance of gastrointestinal epithelium (7)
